Organism: Homo sapiens
Source: DisGeNET, curated associations
Class: Disease or Syndrome

Associated genes (8):
- F2 (coagulation factor II, thrombin): score 0.50; CTD; 1 papers
- F5 (coagulation factor V): score 0.50; CTD; 2 papers
- FGA (fibrinogen alpha chain): score 0.42; CTD; 1 papers
- SERPINC1 (serpin family C member 1): score 0.40; CTD; 1 papers
- PROC (protein C, inactivator of coagulation factors Va and VIIIa): score 0.40; CTD; 2 papers
- TNF (tumor necrosis factor): score 0.36; CTD; 1 papers
- PLAT (plasminogen activator, tissue type): score 0.32; CTD; 1 papers
- SERPIND1 (serpin family D member 1): score 0.30; CTD; 1 papers

Disease: Venous Thromboembolism
UMLS: C1861172
